Transcription factor: ZEB2 (zinc finger E-box binding homeobox 2)
Species: Homo sapiens
Database: ChEA3 tissue library, urinary
Content: genes co-expressed with the factor in samples of this tissue

Co-expressed genes (300):
EBF1, PDE3A, DOCK10, JMJD1C, ZEB1, KMT2E, SOX5, FCHSD2, RUNX1T1, NHSL2, GVINP1, MBNL1, MEF2C, UTRN, MEF2A, CPED1, GAS7, PIK3CG, NFIA, RBMS3, DDR2, ZNF106, SETD2, NCOA1, FLRT2,
EMSY, PPP1R12A, GAB1, CDH11, KAT6A, BMPR2, RORA, ELMO1, DOCK2, PDS5B, PCM1, EPC2, SIK3, TJP1, ITPR1, MTRNR2L6, HDAC4, TCF4, LRCH1, MLLT10, BRD10, VEZF1, PLXNC1, HERC1, NFIB,
AKAP13, LRRC18, RFX3, PLXDC2, ANKRD44, FMNL3, CBLB, SGCD, TNRC6B, IL16, BTK, ABI3BP, PIK3CA, NIPBL, APBB2, CNOT4, PTCH1, RALGAPA1, CD180, JAK2, KIDINS220, CLASP1, GUCY1A1, ERBIN, LHFPL6,
TNRC6C, DMD, BMP2K, CTSK, SETBP1, PRRX1, SPARCL1, CD84, KMT2A, CD40LG, ROCK2, SYNE1, HIPK1, FNDC3A, TGFB3, ENTPD1, SLMAP, GARRE1, STAG1, KDM7A, CYCSP38, RGL1, AOAH, NECTIN4-AS1, CNTRL,
HIVEP1, QKI, CDC14A, MBNL2, RSBN1, CCDC141, MAML2, TMOD2, ARHGEF6, ANKRD17, JAML, GPRIN3, ATF2, ATXN1, CEP295NL, CMAHP, RAPGEF5, SMARCA2, RESF1, QTMAN, ZSWIM6, CYBRD1, MS4A14, FILIP1L, SUMO4,
ITGAM, MBD5, ITGA9, HDC, GLIS3, EPHA3, SHROOM4, TXLNB, HBP1, TRARG1, RNF38, ZNF407, ITGA1, RNF111, B3GALT2, UBR1, PIAS1, SYNPO2, SENP7, SPRED1, NBEA, ADRA2A, CACNA1C, MSR1, PCDH17,
CCSER2, SPON1, ANTXR1, CCR5, FAM117B, PPP1R12B, APC, TRIP12, SH3D19, BAZ2B, BCL2, FAT4, SCML4, PLEK, IGF1, MPEG1, PTPRC, CREBRF, CYTIP, GOLGA5P1, SP3, STIM2, WDFY4, MAGI2, SORBS1,
CREBBP, MYLK, PDE4B, PID1, ARID5B, KCNT2, TLK1, LRP6, ASH1L, MAP3K1, KANSL1L, MYO1G, GRAP2, MTRNR2L10, SLIT3, RPS17P13, SYT2, ARHGAP21, ABCA8, DOCK11, PDZRN3, CNOT6L, FMN1, PTGDR, CD300E,
SCN7A, TMEM131, ZNF148, EPC1, BICRAL, COL15A1, BNC2, PZP, CDC42BPA, ANGPT1, TRIM23, PMP22, AKAP6, PDGFRA, RP11-589M4.4, KCNA3, VPS54, LIFR, ERC1, RP3-509L4.3, RPL36AP33, LYST, ITGAX, SAMD3, ATXN7,
MFAP5, FOXP1, WDR7, HOOK3, FNIP1, NFIX, PDE4D, COL14A1, IL10RA, PIK3R1, CYBB, PTPRD, LDLRAD4, MSL2, FAM216B, TMEM131L, IRAG1, SOS2, IRF2, APOD, HMCN1, DMXL2, TRAJ4, CHD2, PCDHGA5,
RASGEF1B, WDFY3, MYOCD, DNM3, FRMD4B, PNRC1, CHD9, TRIP11, RP11-203L2.3, UBR3, CH25H, SIPA1L1, RAPGEF2, RP11-1060J15.3, SEC24B, PLCB1, PDLIM3, PCF11, PRDM2, FGR, GAPDHP47, RABGAP1, GPCPD1, USF3, PHF21A,
SCAPER, NCKAP1L, FBXO11, PARD3B, CCN5, ZMYND11, SESN3, TCP11L2, VDAC2P2, RP11-16E23.4, RGS7BP, GRIA1, TRAF3IP3, ERCC6L2, CELF2, RUFY3, ARHGAP25, KMT2C, IRAK1BP1, VSTM2A, SGMS1, ZNF385D, KCTD12, SETX, AC069368.3
